CD8+ T cell, Intestine
Homo sapiens, CellMarker 2.0

Cell Ontology: CL:0000625
Papers: Deep Analysis of the Peripheral Immune System in IBD Reveals New Insight in Disease Subtyping and Response to Monotherapy or Combination Therapy. Cellular and molecular gastroenterology and hepatology 2021 (PMID 33813036) | Stem-like intestinal Th17 cells give rise to pathogenic effector T cells during autoimmunity. Cell 2021 (PMID 34875227)
Tissue: Intestine
Condition: normal

Marker genes (4):
- CD8A (CD8 subunit alpha): reported as CD8; experiment (PMID 33813036, 34875227)
- CD3: experiment (PMID 33813036)
- TCRß: experiment (PMID 34875227)
- PTPRC (protein tyrosine phosphatase receptor type C): reported as CD45; experiment (PMID 34875227)
